Organism: Danio rerio
Source: ZFIN single-gene phenotypes, by affected structure or process
Aspect: biological process

Genes whose perturbation gives this phenotype (1):
- vangl2 (VANGL planar cell polarity protein 2): (delayed) vangl2<m209/m209> ZDB-PUB-070330-43

Phenotype: neural fold folding
The process of folding the neuroepithelium around the medial hinge point to create the neural elevations, and around the lateral hinge points to produce convergence of the folds.
Identifier: GO:0021505
Parent terms: is a embryonic morphogenesis; is a morphogenesis of an epithelial fold; part of neural fold bending
